GO term: tRNA surveillance
Species: Canis lupus familiaris
Database: Gene Ontology annotations
Description: The set of processes involved in identifying and degrading defective or aberrant tRNAs.
Identifier: GO:0106354
Parent terms: is a tRNA decay; is a RNA surveillance
Child terms with annotated genes: TRAMP-dependent tRNA surveillance pathway (7)
Aspect: biological process
Evidence codes: IEA electronic annotation

Genes annotated directly (1):
- TRNT1 (tRNA nucleotidyl transferase 1): involved in, IEA

Further genes annotated to more specific terms (7):
- EXOSC10 (exosome component 10)
- EXOSC2 (exosome component 2)
- EXOSC3 (exosome component 3)
- EXOSC7 (exosome component 7)
- EXOSC8 (exosome component 8)
- EXOSC9 (exosome component 9)
- ZCCHC7 (zinc finger CCHC-type containing 7)
